Organism: Homo sapiens
Source: Human Phenotype Ontology gene annotations
Further genes annotated only to more specific terms: 1344

Genes with this phenotype in their diseases (40):
- CDC45 (cell division cycle 45): Ear-patella-short stature syndrome (ORPHA:2554, very frequent)
- CDC6 (cell division cycle 6): Ear-patella-short stature syndrome (ORPHA:2554, very frequent)
- CDK13 (cyclin dependent kinase 13): congenital heart defects, dysmorphic facial features, and intellectual developmental disorder (OMIM:617360, 1/7)
- CDT1 (chromatin licensing and DNA replication factor 1): Ear-patella-short stature syndrome (ORPHA:2554, very frequent)
- DNAJC21 (DnaJ heat shock protein family (Hsp40) member C21): Shwachman-Diamond syndrome (ORPHA:811, very rare)
- EBF3 (EBF transcription factor 3): Distal deletion 10q syndrome (ORPHA:96148, frequent)
- EFL1 (elongation factor like GTPase 1): Shwachman-Diamond syndrome (ORPHA:811, very rare)
- EFTUD2 (elongation factor Tu GTP binding domain containing 2): Mandibulofacial dysostosis-microcephaly syndrome (ORPHA:79113, very frequent)
- EXT2 (exostosin glycosyltransferase 2): Seizures-scoliosis-macrocephaly syndrome (ORPHA:466926, frequent)
- EYA1 (EYA transcriptional coactivator and phosphatase 1): BOR syndrome (ORPHA:107, occasional); Branchiootic syndrome (ORPHA:52429, frequent)
- FANCB (FA complementation group B): VACTERL with hydrocephalus (ORPHA:3412, occasional)
- FGFR2 (fibroblast growth factor receptor 2): FGFR2-related bent bone dysplasia (ORPHA:313855, very frequent)
- FRAS1 (Fraser extracellular matrix complex subunit 1): Fraser syndrome (ORPHA:2052, frequent)
- FREM2 (FRAS1 related extracellular matrix 2): Fraser syndrome (ORPHA:2052, frequent)
- GMNN (geminin DNA replication inhibitor): Ear-patella-short stature syndrome (ORPHA:2554, very frequent)
- GRB10 (growth factor receptor bound protein 10): Silver-Russell syndrome due to maternal uniparental disomy of chromosome 7 (ORPHA:96182, frequent)
- GRIP1 (glutamate receptor interacting protein 1): Fraser syndrome (ORPHA:2052, frequent)
- KDM6A (lysine demethylase 6A): Kabuki syndrome (ORPHA:2322, very frequent)
- KMT2D (lysine methyltransferase 2D): Kabuki syndrome (ORPHA:2322, very frequent)
- ORC1 (origin recognition complex subunit 1): Ear-patella-short stature syndrome (ORPHA:2554, very frequent)
- ORC4 (origin recognition complex subunit 4): Ear-patella-short stature syndrome (ORPHA:2554, very frequent)
- ORC6 (origin recognition complex subunit 6): Ear-patella-short stature syndrome (ORPHA:2554, very frequent)
- PIGL (phosphatidylinositol glycan anchor biosynthesis class L): CHIME syndrome (ORPHA:3474, very frequent)
- POGZ (pogo transposable element derived with ZNF domain): intellectual disability-microcephaly-strabismus-behavioral abnormalities syndrome (OMIM:616364, 1/2); White-Sutton syndrome (ORPHA:468678, occasional)
- POLR1B (RNA polymerase I subunit B): Treacher-Collins syndrome (ORPHA:861, frequent)
- POLR1C (RNA polymerase I and III subunit C): Treacher-Collins syndrome (ORPHA:861, frequent)
- POLR1D (RNA polymerase I and III subunit D): Treacher-Collins syndrome (ORPHA:861, frequent)
- PPP1R12A (protein phosphatase 1 regulatory subunit 12A): genitourinary and/or brain malformation syndrome (OMIM:618820, 1/12)
- RAI1 (retinoic acid induced 1): Smith-Magenis syndrome (OMIM:182290, frequent)
- SATB2 (SATB homeobox 2): SATB2-associated syndrome due to a chromosomal rearrangement (ORPHA:251028, occasional)
- SBDS (SBDS ribosome maturation factor): Shwachman-Diamond syndrome (ORPHA:811, very rare)
- SETBP1 (SET binding protein 1): Schinzel-Giedion syndrome (ORPHA:798, frequent)
- SIN3A (SIN3 transcription regulator family member A): 15q24 microdeletion syndrome (ORPHA:94065, frequent)
- SIX1 (SIX homeobox 1): BOR syndrome (ORPHA:107, occasional); Branchiootic syndrome (ORPHA:52429, frequent)
- SIX5 (SIX homeobox 5): BOR syndrome (ORPHA:107, occasional)
- SLC6A1 (solute carrier family 6 member 1): Proximal 3p25.3 microdeletion syndrome (ORPHA:435638, frequent)
- SLC6A11 (solute carrier family 6 member 11): Proximal 3p25.3 microdeletion syndrome (ORPHA:435638, frequent)
- TCOF1 (treacle ribosome biogenesis factor 1): Treacher-Collins syndrome (ORPHA:861, frequent)
- TCTN3 (tectonic family member 3): Orofaciodigital syndrome type 4 (ORPHA:2753, very frequent)
- ZNF462 (zinc finger protein 462): Weiss-Kruszka Syndrome (ORPHA:502430, frequent)

Genes in whose patients this phenotype was looked for and not seen (1):
- CACHD1 : Davis-Wells syndrome (OMIM:621566, 0/1)

Phenotype: Abnormality of the outer ear
An abnormality of the external ear.
Identifier: HP:0000356
Synonyms: Abnormal pinnae; Abnormality of the auricle; Abnormality of the external ear; External ear malformation; External ear malformations; Malformed pinnae
Parent terms: is a Abnormal ear morphology
Child terms with annotated genes: Abnormal auditory canal morphology (98); Abnormal pinna morphology (1367); Neoplasm of the outer ear (3)
